Neoplasm of the breast
Homo sapiens, Human Phenotype Ontology gene annotations

A tumor (abnormal growth of tissue) of the breast.

Identifier: HP:0100013
Synonyms: Breast tumor; Breast tumour; Tumours of the breast
Parent terms: is a Neoplasm by anatomical site; is a Abnormal breast morphology
Child terms with annotated genes: Breast carcinoma (67); Fibroadenoma of the breast (8); Ductal carcinoma in situ (4); Breast intraductal papilloma (1)

Genes with this phenotype in their diseases (27):
- ACD (ACD shelterin complex subunit and telomerase recruitment factor): Familial melanoma (ORPHA:618, occasional)
- ATM (ATM serine/threonine kinase): Familial colorectal cancer Type X (ORPHA:440437)
- BAP1 (BRCA1 associated deubiquitinase 1): Familial melanoma (ORPHA:618, occasional)
- BLM (BLM RecQ like helicase): Bloom syndrome (ORPHA:125, occasional)
- BMPR1A (bone morphogenetic protein receptor type 1A): Familial colorectal cancer Type X (ORPHA:440437)
- BRCA2 (BRCA2 DNA repair associated): Familial colorectal cancer Type X (ORPHA:440437)
- CDK4 (cyclin dependent kinase 4): Familial melanoma (ORPHA:618, occasional)
- CDKN2A (cyclin dependent kinase inhibitor 2A): Familial melanoma (ORPHA:618, occasional)
- CDKN2B (cyclin dependent kinase inhibitor 2B): Familial melanoma (ORPHA:618, occasional)
- CHEK2 (checkpoint kinase 2): Familial colorectal cancer Type X (ORPHA:440437)
- LMNA (lamin A/C): Atypical Werner syndrome (ORPHA:79474, frequent)
- MC1R (melanocortin 1 receptor): Familial melanoma (ORPHA:618, occasional)
- MGMT (O-6-methylguanine-DNA methyltransferase): Familial melanoma (ORPHA:618, occasional)
- MITF (melanocyte inducing transcription factor): Familial melanoma (ORPHA:618, occasional)
- MUTYH (mutY DNA glycosylase): Familial colorectal cancer Type X (ORPHA:440437)
- NPAT (nuclear protein, coactivator of histone transcription): Familial colorectal cancer Type X (ORPHA:440437)
- PDE11A (phosphodiesterase 11A): Carney complex (ORPHA:1359, occasional)
- POLD1 (DNA polymerase delta 1, catalytic subunit): Familial colorectal cancer Type X (ORPHA:440437)
- POLE (DNA polymerase epsilon, catalytic subunit): Familial colorectal cancer Type X (ORPHA:440437)
- POT1 (protection of telomeres 1): Familial melanoma (ORPHA:618, occasional)
- PRKAR1A (protein kinase cAMP-dependent type I regulatory subunit alpha): Carney complex (ORPHA:1359, occasional)
- PTEN (phosphatase and tensin homolog): Bannayan-Riley-Ruvalcaba syndrome (ORPHA:109, very frequent); Segmental outgrowth-lipomatosis-arteriovenous malformation-epidermal nevus syndrome (ORPHA:137608, occasional)
- RPS20 (ribosomal protein S20): Familial colorectal cancer Type X (ORPHA:440437)
- SEMA4A (semaphorin 4A): Familial colorectal cancer Type X (ORPHA:440437)
- TERF2IP (TERF2 interacting protein): Familial melanoma (ORPHA:618, occasional)
- TERT (telomerase reverse transcriptase): Familial melanoma (ORPHA:618, occasional)
- ZFTA (zinc finger translocation associated): Ependymoma (ORPHA:251636, very rare)

Further genes annotated to more specific terms (66):
- AAGAB (alpha and gamma adaptin binding protein)
- AKT1 (AKT serine/threonine kinase 1)
- APC (APC regulator of Wnt signaling pathway)
- ATR (ATR checkpoint kinase)
- AXIN2 (axin 2)
- BARD1 (BRCA1 associated RING domain 1)
- BRCA1 (BRCA1 DNA repair associated)
- BRIP1 (BRCA1 interacting DNA helicase 1)
- CASP10 (caspase 10)
- CASP8 (caspase 8)
- CDH1 (cadherin 1)
- COL14A1 (collagen type XIV alpha 1 chain)
- CTNNB1 (catenin beta 1)
- EPCAM (epithelial cell adhesion molecule)
- ERBB2 (erb-b2 receptor tyrosine kinase 2)
- ESR1 (estrogen receptor 1)
- FAS (Fas cell surface death receptor)
- FASLG (Fas ligand)
- FGFR2 (fibroblast growth factor receptor 2)
- GNAS (GNAS complex locus)
- HMMR (hyaluronan mediated motility receptor)
- IDH1 (isocitrate dehydrogenase (NADP(+)) 1)
- IDH2 (isocitrate dehydrogenase (NADP(+)) 2)
- KLLN (killin, p53 regulated DNA replication inhibitor)
- KRAS (KRas proto-oncogene, GTPase)
- MBD4 (methyl-CpG binding domain 4, DNA glycosylase)
- MDM2 (MDM2 proto-oncogene)
- MEFV (MEFV innate immunity regulator, pyrin)
- MLH1 (mutL homolog 1)
- MRE11 (MRE11 double strand break repair nuclease)
- MSH2 (mutS homolog 2)
- MSH3 (mutS homolog 3)
- MSH6 (mutS homolog 6)
- NBN (nibrin)
- NF1 (neurofibromin 1)
- NQO2 (N-ribosyldihydronicotinamide:quinone dehydrogenase 2)
- NTHL1 (nth like DNA glycosylase 1)
- OPCML (opioid binding protein/cell adhesion molecule like)
- PALB2 (partner and localizer of BRCA2)
- PALLD (palladin, cytoskeletal associated protein)
- PHB1 (prohibitin 1)
- PIK3CA (phosphatidylinositol-4,5-bisphosphate 3-kinase catalytic subunit alpha)
- PMS1 (PMS1 homolog 1, mismatch repair system component)
- PMS2 (PMS1 homolog 2, mismatch repair system component)
- PPM1D (protein phosphatase, Mg2+/Mn2+ dependent 1D)
- PRKN (parkin RBR E3 ubiquitin protein ligase)
- PRLR (prolactin receptor)
- PTPN6 (protein tyrosine phosphatase non-receptor type 6)
- RABL3 (RAB, member of RAS oncogene family like 3)
- RAD50 (RAD50 double strand break repair protein)
- RAD51 (RAD51 recombinase)
- RAD51C (RAD51 paralog C)
- RAD51D (RAD51 paralog D)
- RAD54L (RAD54 like)
- RB1CC1 (RB1 inducible coiled-coil 1)
- RNF43 (ring finger protein 43)
- SEC23B (SEC23 homolog B, COPII component)
- SLC67A1 (solute carrier family 67 member 1)
- SLC6A17 (solute carrier family 6 member 17)
- SMAD4 (SMAD family member 4)
- STK11 (serine/threonine kinase 11)
- TGFBR2 (transforming growth factor beta receptor 2)
- TP53 (tumor protein p53)
- TWIST1 (twist family bHLH transcription factor 1)
- WRN (WRN RecQ like helicase)
- XRCC3 (X-ray repair cross complementing 3)
